# chitinase activity

Organism: Arabidopsis thaliana
Source: Gene Ontology annotations
Aspect: molecular function
Evidence codes: IBA biological aspect of ancestor; IDA direct assay; IEA electronic annotation; ISS sequence or structural similarity

Catalysis of the hydrolysis of (1->4)-beta linkages of N-acetyl-D-glucosamine (GlcNAc) polymers of chitin and chitodextrins.

Genes annotated directly (3):
- ChiC (Glycosyl hydrolase family protein with chitinase insertion domain-containing protein): enables, IDA PMID:22936594; IBA
- EP3 (homolog of carrot EP3-3 chitinase): enables, IEA; IBA; ISS PMID:11525512
- HCHIB (basic chitinase): enables, IDA PMID:16668004; IEA; IBA

Genes annotated directly: enables, IEA; IBA (10):
- AT1G02360 (Chitinase family protein)
- AT1G56680 (Chitinase family protein)
- AT2G43580 (Chitinase family protein)
- AT2G43590 (Chitinase family protein)
- AT2G43600 (Chitinase family protein)
- AT2G43610 (Chitinase family protein)
- AT2G43620 (Chitinase family protein)
- AT3G47540 (Chitinase family protein)
- AT4G01700 (Chitinase family protein)
- CHI (chitinase)

Genes annotated directly: enables, IBA (7):
AT4G19720, AT4G19820, AT4G19760, AT4G19730, AT4G19750, AT4G19770, AT4G19800

Shown not to apply (3):
- CTL2 (chitinase-like protein): enables, ISS
- POM1 (Chitinase family protein): enables, IDA PMID:20007445
- PR4 (pathogenesis-related 4): enables, IDA PMID:22868784

Further genes annotated to more specific terms (1):
- CHIA (chitinase A)

Identifier: GO:0004568
Parent terms: is a hydrolase activity, hydrolyzing O-glycosyl compounds
Child terms with annotated genes: endochitinase activity (11); exochitinase activity (1)
